GO term: carnosine N-methyltransferase activity
Species: Drosophila melanogaster
Database: Gene Ontology annotations
Description: Catalysis of the reaction: S-adenosyl-L-methionine + carnosine = S-adenosyl-L-homocysteine + anserine + H+.
Identifier: GO:0030735
Parent terms: is a S-adenosylmethionine-dependent methyltransferase activity
Aspect: molecular function
Evidence codes: IBA biological aspect of ancestor; IEA electronic annotation; ISS sequence or structural similarity

Genes annotated directly (1):
- CG11596 (uncharacterized protein): enables, IEA; ISS; IBA
